# T-helper cell lineage commitment

Organism: Homo sapiens
Source: Harmonizome dataset GO Biological Process Annotations 2023
Set type: biological process
Association: gene-biological process associations from curated gene annotations
Measurement: association by literature curation

The process in which a CD4-positive, alpha-beta T cell becomes committed to becoming a T-helper cell, a CD4-positive, alpha-beta T cell specialized to promote various immunological processes. (Gene Ontology, GO_0002295)

Genes (11):
BATF IL6 IRF4 JAK1 LY9 SLAMF6 SOCS3 SPN STAT3 TBX21 ZFPM1

Link: http://amigo.geneontology.org/amigo/term/GO_0002295
